Activation of HOX genes during differentiation
Homo sapiens, miEAA, miRPathDB Reactome mature

microRNAs (43):
- hsa-miR-4766-5p
- hsa-miR-6822-3p
- hsa-miR-1276
- hsa-miR-6802-5p
- hsa-miR-4507
- hsa-miR-6756-5p
- hsa-miR-17-3p
- hsa-miR-652-3p
- hsa-miR-6793-5p
- hsa-miR-6759-5p
- hsa-miR-3940-5p
- hsa-miR-363-5p
- hsa-miR-296-3p
- hsa-miR-574-3p
- hsa-miR-8057
- hsa-miR-98-5p
- hsa-miR-200b-3p
- hsa-miR-429
- hsa-miR-6745
- hsa-miR-744-5p
- hsa-miR-615-3p
- hsa-miR-138-5p
- hsa-miR-6839-3p
- hsa-miR-34a-5p
- hsa-miR-934
- hsa-miR-27a-3p
- hsa-miR-629-5p
- hsa-miR-219a-1-3p
- hsa-miR-1238-5p
- hsa-miR-571
- hsa-miR-4758-5p
- hsa-miR-6748-5p
- hsa-miR-5693
- hsa-miR-196b-5p
- hsa-miR-3118
- hsa-miR-146a-3p
- hsa-miR-1293
- hsa-miR-5004-3p
- hsa-miR-760
- hsa-miR-4483
- hsa-miR-6766-5p
- hsa-miR-100-5p
- hsa-let-7a-5p
